Organism: Homo sapiens
Source: Enrichr library Rummagene signatures
Set type: gene sets mined from supplementary tables of open-access papers
Resource: https://rummagene.com/

Labelled up (188):
TRPS1, AMACR, RBMX, ELAVL2, ZSCAN4, TRIM64C, PCDH10, CBLB, ZC2HC1C, CDKN2B, TRIM77, NEDD4L, SNX16, LIFR, RGS4, ETV1, ARL4A, PNP, ZNF608, DENND2C, RFPL4AL1, ATP11B, FAM241A, TENT5A, RFPL2,
ZNF217, ZSCAN5DP, TNFAIP6, MRAP2, PARP9, TRIB1, OSR2, TIGD4, CALCRL, MAML2, NCOA7, KBTBD8, SRSF8, CDON, MID1, FAM171B, IFIT2, TRAF1, TOPORS, ARHGEF3, GEM, RASSF9, CDYL, LRATD1, TRIM43B,
HSPB3, PTGFR, STIM2, NXF1, OXR1, GASK1B, RBM7, SASH1, GALNT3, KLHL41, PCDH7, VGLL2, RFPL3, TRIM51G, PLEKHM1, BAMBI, SERINC5, NUDT4, SLC40A1, KCTD4, SULT1B1, MBNL2, LMO4, RBBP6, SOX4,
RGS2, MFSD11, KCNJ2, AHR, SAMD9L, EDNRB, CEBPD, ZXDB, FGF7, SHC4, MARCHF3, TMEM100, ZNF622, HTR2A, ZSCAN5C, PRPH2, TRIM64B, RORA, FAM13A, UBL3, DOP1A, PELI1, EOMES, LPAR4, CLK1,
CPEB4, SIAH1, SYNJ1, PABPC4L, RFPL1, WDFY1, CCDC190, LRRC8B, NRBF2, EVA1A, TRIM51, ARHGAP28, HIPK1, PDGFRA, PTGER4, ZXDA, STAMBPL1, POLR1B, CLDN1, PEG10, GNAI1, RAB11FIP2, PMAIP1, MYLIP, PSPN,
GNG2, METTL8, ARID5B, ST8SIA4, HOXB9, KLHL15, GPBAR1, NDEL1, RFPL4B, GTF2B, KITLG, KIAA1217, FLRT3, TRIM49C, PCDH18, DIPK2A, CDKL5, PHACTR4, LRRC8C, PELO, TRIM64, SLC12A2, APPL1, SPRY2, TRIM43,
ANKRD50, DBR1, CDKN2A, SIM1, ZNF654, IFIT3, SAT1, NFYA, PLSCR1, RAB8B, MRPL49, RICTOR, ZIC1, CWC15, BTG1, PRRG4, HBEGF, TRIM49D1, CH25H, FGD6, USP29, RAP2B, RAB27B, TRIM49, RFPL4A,
AVPI1, RAPGEF2, SPATA13, ZSCAN5A, TCF12, TLE4, PANX2, SPTY2D1, ZSCAN5B, TRIM49B, TRIM49D2, GTF2F1, STK38L

Set: PMC5735185-41467 2017 1200 MOESM4 ESM.xlsx-Table S1-Choi Et Al 2016 DUX4 Up-Regulated Targets
Study: PMC5735185
